Naive CD4+ T cell, Lymph, Peripheral T-cell lymphoma
Homo sapiens, CellMarker 2.0

Cell Ontology: CL:0000895
Papers: Genome-wide microRNA expression profiling of molecular subgroups of peripheral T-cell lymphoma. Clinical cancer research : an official journal of the American Association for 2021 (PMID 34426436)
Tissue: Lymph
Condition: Peripheral T-cell lymphoma

Marker genes (4):
- GATA3 (GATA binding protein 3): experiment (PMID 34426436)
- PDCD1 (programmed cell death 1): reported as PD1; experiment (PMID 34426436)
- TBX21 (T-box transcription factor 21): experiment (PMID 34426436)
- CXCR5 (C-X-C motif chemokine receptor 5): experiment (PMID 34426436)
